microRNA set: GO0086002 regulation of cardiac muscle cell action potential involved in contraction
Species: Homo sapiens
Database: miEAA, miRWalk GO mature

microRNAs (8):
- hsa-miR-335-5p
- hsa-miR-186-5p
- hsa-miR-34a-5p
- hsa-miR-122-5p
- hsa-miR-222-3p
- hsa-miR-210-3p
- hsa-miR-296-3p
- hsa-miR-744-5p
